# HT-144

Organism: Homo sapiens
Source: Harmonizome dataset Klijn et al., Nat. Biotechnol., 2015 Cell Line Gene Expression Profiles
Set type: cell line
Association: gene-cell line associations by differential expression of gene across cell lines
Measurement: gene expression by RNA-seq

Homo sapiens (human), morphology: fibroblast, tissue: metastatic site: subcutaneous tissue malignant melanoma, established from a 29-year-old caucasian men. (BRENDA Tissue and Enzyme Source Ontology, BTO_0001406)

High expression (1250):
IFT81, POLK, CERT1, TPT1-AS1, CITED1, STON1, BBS12, SLC27A1, KLF9, CSNK1G3, STON1-GTF2A1L, ZNF143, CRTAP, ZNF812P, FBXO7, HEXB, LOC728715, OSER1-DT, ZMAT3, RBM43, ZNF226, SH3BP5, NFATC2, LOH12CR2, NCLN,
MIMS1, KAT2B, TP53RK, PEX12, TDRD3, WDR5B, QDPR, MELTF-AS1, CDKL3, ITGA9, TRIM4, ZNF284, C12orf76, GPNMB, GNPTAB, TIMMDC1, TMEM229B, NEK9, CPQ, SELENON, NUCB1, ACAD11, TMEM143, HMG20B, ARSB,
CYP27A1, GPR155, NDUFB5, STARD13, BFSP1, LONP2, LHFPL2, CRBN, SNX10, TBC1D5, YPEL2, NPHP3-ACAD11, MOSPD2, PLTP, BBS2, OPHN1, HBP1, MTFR1L, CTSK, MELTF, OPN1SW, ZNF197, SLC24A1, C1R, TAB3,
OSGEPL1, MAP3K3, ZNF550, TEKTIP1, CNTNAP1, TBC1D10A, MAP2K5, VAMP5, MMD, SRGAP2B, BOLA2, FKBP7, ACAP2, FAXDC2, LRRFIP2, ATAD1, MARVELD1, MAGI2, MMP14, USE1, BFAR, HLA-E, DIP2C, ZFYVE1, MATN2,
HPS5, VPS13D, ACAD10, ZNF234, LIPA, GXYLT2, MFSD12, DNAJC18, ADAM10, C1RL, ORAI3, NAGLU, KLHL24, OSBPL1A, SYNM, TMF1, RFTN2, ELMO2, PITPNC1, LINC00963, KCNJ13, SLC18B1, TMED10, RNF14, ARSG,
MPV17, NUP50-DT, ZC3H10, FAM20A, C14orf93, LYST, MREG, UBLCP1, IMPACT, PTCD2, NRP2, NCSTN, ADCY9, CD74, TGDS, CERS1, NBR1, TNFRSF19, RAB5A, WIPI1, ADPRM, THUMPD3, LETMD1, CFAP126, SUSD5,
CHN1, PRKAG1, CCDC146, ARB2A, SERPINE2, PRKCD, MTRF1, HTRA2, MAP3K12, KIAA0319L, SPON2, GDF1, IGIP, AMZ2P1, MIMS2, NUDT4, ABHD14B, FMO4, HK2, WWTR1, BBC3, MED9, IGSF8, CREBRF, LOXL3,
GPX3, ZNF875, RNF130, DYDC2, SRGAP2, ABCA5, RCN2, ARHGAP5-AS1, OSTM1, HIBADH, HEXA, ARRDC4, MBP, PIBF1, SBF2, FRMD5, PLEKHM2, PTAR1, FXYD3, CRELD1, LOC642236, OXNAD1, TTLL1, EHHADH, LARGE1,
ATG14, DBP, ANKRA2, PMP22, TOMM70, VPS39, DNAJC14, FAM167B, PPARA, C6orf89, PTGFRN, STX16, CD302, CDC14B, PIGS, TPMT, TANGO2, FMNL2, NSUN3, GSN, TRPC1, TPP1, TEF, FKBP9, HACL1,
FBXO38, VKORC1, TAMALIN, NAGA, LAMC1, NUDT12, ZNF106, SLC25A4, EIF1B-AS1, TM2D1, SPATA13, LPAR6, UBA3, SLC39A10, CCNG1, HLA-DMA, BBS4, NR1D2, FAM86DP, SLC13A3, TXN2, ACP5, CRYL1, HEBP1, CTSA,
RAB38, PYROXD2, C1S, ARSK, CADM4, TRIM9, DPY19L3, LAMB2P1, PLBD2, CTSL, ARMC9, EHHADH-AS1, MAN2A2, NDRG2, ANKH, HMG20A, NCK2, GNPDA2, RMDN1, VIPAS39, HIF1A-AS2, ZNF225, METTL6, ROBO1, XPC,
SLC35E3, MT-TV, SDCBP, SLC5A4, GDF11, SMPD1, NFKBIL1, MTX3, R3HCC1L, USP8, ZNF221, RPL15, MANBA, TXNL4B, COL9A3, SLFN5, ZKSCAN1, CASTOR1, SLC35E4, SOD2, PCGF1, ING4, COA5, PIGT, VGLL4,
CKMT2-AS1, TRIB2, CLN8, TMEM67, ZNFX1, LINC00987, DHFR2, ZCCHC24, PRRT1, CCDC174, KLHL10, GABARAPL2, NAGPA, SNHG16, SLC2A13, GLB1, ZNF227, PFKM, VAPB, TBC1D15, TRPV4, PPIL3, DIRAS1, MFAP3, SLC4A7,
ADHFE1, ATP6V1A, PROS1, PIK3R4, RARB, MOCS3, RNF145, SPARC, TRAF3IP2, DPP8, SAMD4A, TENT2, NXT2, TSPAN31, MXI1, SVIL, PCDHGA12, FXR1, GLT8D1, MGAT5, DENND2B, TMTC2, PIR-FIGF, MITF, HSBP1,
PIR, ACBD3, C5orf24, RRM2B, SYS1, C5orf22, TOMM7, OPA1, SCARB2, TMEM117, UBL7, RNF13, GAD1, IFT88, BCAS3, INPP5F, JARID2, GALK2, SMIM29, USP32, PCOLCE-AS1, NFKBIZ, MLEC, ATP6V1B2, SSH1,
ICAM1, GTF3C3, EIF3L, PCDHGA2, RAB7A, TMCC2, ARHGAP5, SIRT4, CHPT1, SENP7, PCDHGB1, ABHD14A-ACY1, AGPAT1, CSRP2, PCOLCE, LOC100507547, TCTN1, PCDHGB2, ADNP, CTNNA1, BCL2A1, PCDHGC3, RHOQ, MVB12A, FARP2,
HLA-F-AS1, SPG11, DSTYK, EIF2A, PCDHGA9, CNIH3, PCDHGA1, FMN1, LOC100507071, ZNF654, ARHGEF3, PCDHGA5, AEBP1, FZD4, RPL23AP82, FKBP10, IL1RAP, ST6GALNAC2, PCDHGA10, PCDHGA3, ACY1, RAE1, PSAP, EIF4A2, PCDHGB3,
CILK1, STK16, PCDHGA7, PKD2, PCDHGA4, SH3D19, PCDHGA6, PCDHGA8, COPS2, PCDHGC4, PIKFYVE, SLC23A2, HSD11B1L, COLGALT1, FBXW8, DHRS3, FHIT, VEGFB, ZMYM5, SP1, PCDHGB4, CHURC1-FNTB, ITFG1, SNAI1, ZNF740,
RAB11FIP2, MIEF1, AGAP2, THSD1P1, CLDND1, HOXA5, UGGT1, PCDHGC5, OS9, PCDHGB6, DHX58, BBS10, PCDHGB7, CBR4, ZNF394, SNORD15A, TBC1D7, IMMP2L, CAPS2, FAM20B, TMEM64, PCDHGB5, USP19, CTSO, RIC8B,
MIR1307, MR1, NCBP2, CEBPZ, UBE2V1, CRIPT, REV3L, FTO, SGK1, HIF1A, GOLGA4, ZBTB11, LOC100506679, PHLDA3, ZCWPW2, FNTB, CCNB1IP1, ST13, EMILIN1, UCN, SCARB1, WNK4, AGGF1, MAP3K11, RTF2,
SLC1A4, PCDHGA11, CDIPTOSP, SGSH, ATP6AP1L, ECM1, COG5, PHLDA1, MDH1, LOC100507033, ZSWIM1, ZNF277, NATD1, HLA-DMB, SGCE, GOLIM4, CEBPD, NDRG1, AKAP6, CTHRC1, CFL1P1, MYH10, CD68, GPM6B, COQ8A,
B4GALT5, CHMP2A, C9orf85, CD59, SYNJ2BP, PFKFB2, NAT14, C16orf86, CYP2U1, AKAP7, RAB6B, POLR2M, BHLHE40, NR1D1, FER, MDM2, ASAH1, SUGCT, KYAT1, PEDS1-UBE2V1, MT-TD, ZSCAN22, DDT, TTC23, SESTD1,
BBX, YWHAEP1, POGLUT2, HMCES, PACSIN2, SMIM20, HEXA-AS1, SP110, PMEL, LAMA2, UNC119B, TOM1L2, AKT3, PTEN, CIPC, BDH2, TP53INP2, PHF7, DEPDC5, EXOC4, SLC41A3, DDTL, MAPDA, COG3, RXYLT1,
PLCD1, SPCS1, OLFM2, MIA-RAB4B, GIN1, SRP14-DT, PIK3C3, IFT20, LINC00652, RARG, FZD7, ITM2C, GFM2, UBL3, GM2A, CNP, DZIP3, GNS, SPATA2, QARS, CHST6, ATG7, CLN5, SUMF1, TMEM198B,
LGALS3, TIGD6, ITPKB, CHST11, ACTMAP, CYBRD1, MIR2277, EPB41L4A-AS1, MAN2B1, MIR3911, RPS6KA2, IL11RA, LRP12, KRT10-AS1, DNASE2, MEGF9, ANTXR1, KICS2, WDR48, GLB1L, TOB2, NHLRC3, LOC554206, ZNF404, RALGAPB,
CDON, WDR12, HABP4, ARHGEF11, CNST, CHCHD6, SERINC3, RAPGEF4, COX10, PMM1, BTD, TSPAN3, DACT3, NMD3, NDUFS1, KIRREL1, SNX2, MLANA, ELP2, MCC, RCBTB1, AKAP12, SYCP3, POMGNT1, DNAJC4,
KREMEN2, NAMPT, SLC5A3, CAPN3, BPNT2, RRAGD, TMEM17, GNPDA1, FAM227B, TNFRSF14, COPG1, LIAS, SECISBP2L, ZNF561, S100A1, CNTD1, LOC646471, BEST1, APIP, SLC16A6, ARL4D, HLA-H, CDPF1, AQP1, GBP2,
ERLEC1, GBA1, SNORA59A, NNT-AS1, DHX36, MRPS22, RPS10, HSP90B1, ST3GAL4, TAF1A-AS1, ZNF155, PLA2G6, SCAMP1-AS1, SERINC5, NRBF2, SLC6A6, FUZ, FEM1B, PP2D1, PDP2, ARL8B, ADGRG1, TCEA2, BET1L, CD22,
TOMM20, CD276, SLC35A5, LRRC23, QPCTL, TUBB4A, TBC1D8B, PCYOX1L, FLJ42351, NPAS1, KLHL28, MYO5A, BBS5, CAMLG, PHC1, PAM, PIP4P2, ETFRF1, LINC00673, OXA1L, ZNF462, CALU, SIPA1L2, CGGBP1, CDK2,
BIN3, MARK4, NNT, ZFAS1, ARFGEF2, AK3, MARF1, AMZ2, SNX1, BTN3A3, CA5B, CS, ARRDC3, RELL2, ZSWIM6, HYAL1, SEC24A, LYSMD1, RPS27, CCDC126, C1orf54, TMEM68, SYNGR1, POFUT2, PCNX1,
SDC3, CCDC30, CDK18, TCEANC2, UGCG, CIAO1, STAMBP, RPS6KC1, BECN1, PLOD1, ZNF791, NBL1, ARAP3, BACE2, PLK3, COX7C, LOC100507520, STXBP1, OSGIN1, LOC100506551, VPS41, EDEM2, PYGL, B3GNT1, PLOD3,
RNF20, SLC30A4, KCNAB1, ZNF223, ITGAX, NEU3, TYW5, CALCOCO1, CNPY4, EAF1, ZNF333, MYG1, SAT2, ZNF616, SHC4, CLMN, DNAL4, RPS10-NUDT3, ATRAID, TMEM161B, ATP5F1E, PLD1, VASN, CIDECP1, EGF,
EFCAB7, EGFL8, ZFYVE16, ZNF564, SLU7, SESN1, RNASEL, MOCS2, CTBS, PLEKHH2, CSPG4, HADHB, BAHCC1, GABARAP, USP4, PCNP, POGLUT1, SLC5A2, ZNF529, SDHC, PTPRJ, NDUFAF7, ALDH6A1, PGAP1, CMC1,
DIS3, ERP44, LSM11, TMPRSS5, HSPA12A, MMUT, ERGIC3, WDFY1, TSLIG2, KLHDC1, ARFGAP1, MRPL30, MAD2L1BP, GAB2, TTYH2, PCTP, LAMB1, ACSBG1, NUBPL, TRIM23, OSER1, COL5A2, BLOC1S5-TXNDC5, KREMEN1, ATP8B2,
GPR137B, COG6, ZNF451, AHCYL2, OXSM, HAPLN3, M6PR, TXNDC5, NKIRAS1, GMPR2, TGOLN2, FAM234B, ETFB, KLHL20, ACO2, MAN1C1, KGD4, SNAPC1, ANXA5, MICOS10-NBL1, LRRC58, GNG7, SMARCD2, C12orf60, ZNF846,
MINDY1, TSPAN10, PRCP, EFNB3, EIF4B, ZBED8L, TAX1BP1, SCRN3, DPM1, SASH1, PLEKHO2, OPN3, AMMECR1L, GSTO1, RASA3, RAB5B, BIVM, NT5M, MIR635, APOE, GDF15, STAT5A, TMEM192, NPC1, SMIM30,
TOGARAM1, TMEM167B, FAM8A1, ABHD6, DLEU2L, EXOC3, PRXL2C, ACACB, FNIP1, LAMTOR3, LOC339666, STAG3L4, MAFF, DVL3, DPH3, NHSL1-AS1, ZSCAN2, SEC11A, RAB3A, HCFC2, HYKK, PLEKHH1, PTPRM, UBE2E1, ARL6IP5,
POLH, B3GNT7, ZNF222, LARS1, PDHX, SETDB2, CHID1, STT3B, OSBPL2, DYNC2LI1, RPS21, HLA-DOB, POTEF, ABI3BP, RPL32P3, CPED1, CERS4, SNORA7A, SLC25A12, ZFP91, TCFL5, SLMO2-ATP5E, STX7, KRABD2, ALG12,
TMEM225B, CTSZ, TXNRD3, DNAJA3, MFGE8, TRAPPC13, RAB24, PPT2-EGFL8, FBXO24, MKLN1-AS, ZFP64, GUCD1, TMOD1, SERTAD2, LYRM9, YPEL5, ARIH1, RAB26, EZH1, EDEM1, CFAP20DC, AOC2, ACVR2B-AS1, TYRO3, SPSB1,
MIR4700, LOC283335, LOC100505564, EMC3, CUL7, SIRT5, HACL2, RAB27A, CINP, LONRF1, DNAJC25, ZNF230, GATAD1, UNC45A, TMEM86A, TTC23L, RILPL1, NTPCR, SCAPER, WDPCP, NT5DC3, NUDT4B, RAB13, AMN1, APPL2,
APOBEC3D, SAAL1, PTPN12, CA14, SPICE1, TRIQK, SAMD8, COPS7A, RPL32, MGC16275, ARHGAP24, MIR4742, COPZ2, APBA1, SPRED1, TSNAX-DISC1, ARNT2, GAS2L3, TSG101, BCL6, ITPK1, ZNF446, ACADS, USP30, RANBP10,
SLC9A5, PEX5, EIF3F, GDPD1, TIMP2, MRPL10, ZBTB6, DUSP19, COX5B, ITGA1, THBS4, SP140L, CARF, COQ5, MORC4, SKIC8, AZI2, ABHD2, ABCC11, GMIP, H6PD, RECK, ACOT8, CIRSR, GPATCH8,
NBEA, NRCAM, ADAM11, NBAS, SH3PXD2A, RNF5P1, HSD17B4, MRPS31, TMEM59, COQ10B, LOC100510710, MCEE, DIS3L2, TTC33, PFDN4, RGL2, TYW2, FGD4, ATP1B3, C5orf15, SLC39A7, ESD, TRAF7, LOC100289097, ARHGAP31,
TSNAX, VAMP4, HMGXB4, CDKN1A, ADD3, ZNF25, OSBPL10, MPZ, LBX2-AS1, SWT1, ZNF658, ARHGEF25, PDPR, GABARAPL1, EML2, PDCD10, MFF, GBA1LP, ADAT1, GFM1, TMEM232, LOC100508329, NDUFS2, LOC100130691, SEC14L2,
UBE2W, SLC25A26, ZBTB43, MINDY2, RHOT1, SLC17A7, LOC100507599, SUCLG2, ZNF805, SLC35H1, ISY1-RAB43, SHQ1, CSNK2A2, LAMP2, EMILIN2, DRD4, GSEC, ZBTB47, WASL, NUDT16, ZNF440, TOR1AIP2, GDF9, PKD1L1, FLYWCH1,
LINC00847, LOC100134091, ITPR1, TMEM167A, OTUD7B, PREPL, ALPK1, PREX1, DNAJC27, TANC1, KMO, RNF122, MBNL2, LMBRD1, PMPCB, SRRM3, CD99, HCN2, TMEM101, SHTN1, GPR62, PPT2, LOC338667, SPRY2, HESX1,
FIS1, NDFIP1, PCBP4, KIAA0930, VASH1, ZSCAN12, DNAH7, ISY1, MYLIP, DCAF10, AP1S2, IFT80, PLA2G4C, ATP6V0A1, IFI16, COL27A1, PDGFA, TMED7-TICAM2, LYPLAL1, MOSMO, UTP23, DIP2B, PGBD4, LINS1, LINC00663,
BMP6, OCEL1, FKBP14, ZNF697, THAP5, NORAD, ANKRD28, GREB1, DCTN4, TGFBR2, COL5A3, EXT2, PTPRH, SAMM50, SCN1B, LOC100506548, NGFR, MLX, CIAO2A, AASS, MRPS6, PKD1L2, PRKCSH, PCIF1, ZKSCAN5,
FBXW11, WDR26, USP35, SNHG8, TSHZ1, SPMIP4, PAN2, RETREG1, SSR2, USF3, PEAK1, GGCX, MRPS25, ENKUR, DET1, RMND1, COPG2, SLC35D2, TIPRL, SLC15A4, EIF3D, CD44, FHDC1, LOC654841, GAB1,
PRELID3B, LMTK1, CD109, TMEM231, PDIA3, RPS14, SUN2, MORN2, MAP2K2, SBNO1, FEZ1, PCMTD1, CCDC122, TFAP2C, GULP1, BTN3A1, HLA-J, IMMT, IFT172, RNF215, MINDY4, ZNF211, ICAM5, SLC39A6, PBXIP1

Low expression (359):
TMEM147, LOC100506469, THOP1, NCOA5, RABIF, DGCR8, TIMM17B, PCBD2, SFPQ, HNRNPM, CFAP184, SRSF1, FUBP1, ATF5, BCLAF1, SRSF2, DOK3, CATSPER3, UQCC3, BANP, U2AF2, RBM14, SRSF3, MIR4751, PQBP1,
USP31, PPP1CA, TARDBP, TRA2A, CTBP1-DT, SRSF10, SGF29, MPHOSPH6, LEAP2, MARK2, CHRNA10, RTN3, RRP1, H2AX, C19orf47, DYNLL1, MTMR9LP, GPT2, CALM1, FDX2, NUP85, HTATSF1, PLAGL2, NRF1, KMT5A,
RCE1, ZNF638-IT1, BRMS1, NUP188, LOC100288637, RPS6KB2, SNRPB, ADPRHL1, FBXW4P1, SSNA1, INO80C, SNORD55, PYGM, FRMD8, TSSK2, RBM14-RBM4, TSEN54, DCAF15, U2AF1, MED20, PIM2, PPP2R1B, NSDHL, MUC6, SNORA66,
ATP5IF1, ALYREF, LOC731605, HNRNPU, STIL, MYORG, SNORD88B, APEX2, EIF4G2, UHRF1, MORC2, ZNF786, TIMELESS, RPUSD1, EML5, NUP62, TSR2, SMPD4, CSTF2, RPP21, BCL7B, MIS18A, CDCA8, TOP6BL, DHX9,
DNAJC9, SNX15, SIRT1, STOX1, GABPB1, PCF11, HMGN1, FOXP1, BAIAP3, MIR636, CPSF6, C1orf35, PLAC8L1, CHEK1, CCAR1, DKC1, DYNC2I2, GADD45GIP1, ZNF839, SMIM5, HNRNPA2B1, MTA2, PRMT2IP, IRAK1, HNRNPK,
RBM39, HEBP2, MIR3615, SNRNP25, ARMC6, RAD9A, MIR3618, ZDHHC18, OVOL3, PTMA, MIR1306, DDX46, IL4I1, WEE1, SAC3D1, ENO1-AS1, FNDC5, ARHGAP11B, HNRNPD, ATAD3C, SAFB, MIR4258, ZMYND19, ZC3H12B, ZNF326,
SAFB2, SRRT, SLTM, NSFL1C, SLX9, COL2A1, TRA2B, PMF1, CEP43, KDM2A, ACRV1, FAM110A, H2AZ2, TMEM52, USP1, TMEM170A, PSMB6, PMF1-BGLAP, OAZ3, RRN3P3, POLR2J4, PSMC3, PTBP1, MSTO1, TEDC1,
R3HCC1, KIF4A, RASSF7, HINT2, H4C16, ZWINT, CHAC1, HMGB3, ARHGEF39, NDUFB11, PPP4R1, WDR77, RNF115, GNG13, MORC2-AS1, CDC42SE2, LSM4, DNA2, POLE, SPRN, VTI1A, LOC100505870, SUV39H1, SMC1A, HNRNPR,
BEND3, UBE2D4, FAAP100, FTSJ1, OIP5, TMPO-AS1, HAUS7, FANCG, RECQL4, DDX3X, RBM4B, LOC100291105, SAPCD2, QRICH2, TIGD3, ADAM1A, KLC2, LIPT2, ADCK5, LBR, DCTPP1, FUS, CCDC81, LOC727896, GINS1,
CDCA7, SCARNA22, SYNCRIP, GEMIN7, BRCC3, EZH2, PYM1, COL9A2, CEBPG, NXF1, PLK4, CDCA5, TACC3, BRI3BP, SRSF11, SAP30BP, RCC1, CRLS1, HROB, AXIN1, CCDC107, DGKE, LINC00342, SIRT7, ESPL1,
POLR3C, WDR4, CDC20, HELLS, GPR75, GOLPH3L, RNF26, SMCO4, NBPF1, PGD, ZNF142, SLC9B1, HAUS3, CYP20A1, SPINDOC, GPKOW, ADGRG4, C9orf163, LOC100129361, MCM2, OSGEP, SLC22A20P, LINC00115, CDK2AP2, TMPO,
PRR19, POP7, NSD2, CHTF18, MKRN2OS, HRAS, KDM8, RANBP3, RNF34, TPX2, EPC1, PGP, TFDP1, LAS1L, ADISSP, PAFAH1B3, MSLN, PPP1R8, DPP3, TOGARAM2, SUV39H2, UBE2D2, RBM25, PRDM10-DT, MAEA,
ZMPSTE24, ADPRS, MRTO4, ZNF511, LOC100129518, STK35, TRIR, RRP1B, DTYMK, CENPI, SNORA70, SNORD86, MIR3176, DOHH, UBE2I, CTCF, HNRNPCL1, CENPM, C1orf159, PUSL1, MAPK8, ATP11A, XRCC3, CISD2, NPEPL1,
ITGB1BP2, NOP56, AIFM3, ATAD3A, THOC1, VBP1, NBPF12, LOC90834, TMED10P1, FBXO5, BRF1, DDRGK1, PKN3, GNB1L, LOC100130548, NSMCE4A, UBE2A, ZFX, CEP135, MED26, ZDHHC12, PTP4A2, TSR3, GET4, EBP,
ZNF782, PCNT, AVEN, CTPS1, CLDN20, CTBP1, HNRNPL, NOL7, CDC42
